Monascus ruber: curated Gene Ontology annotations
Source: UniProt-GOA
Evidence codes: ISS sequence or structural similarity

(3R)-hydroxyacyl-[acyl-carrier-protein] dehydratase activity (molecular function, GO:0019171)
- pigK (Fatty acid synthase beta subunit pigK): enables, ISS

3-oxoacyl-[acyl-carrier-protein] reductase (NADPH) activity (molecular function, GO:0004316)
- pigJ (Fatty acid synthase alpha subunit pigJ): enables, ISS

3-oxoacyl-[acyl-carrier-protein] synthase activity (molecular function, GO:0004315)
- pigJ: enables, ISS

[acyl-carrier-protein] S-acetyltransferase activity (molecular function, GO:0004313)
- pigK: enables, ISS

enoyl-[acyl-carrier-protein] reductase (NADH) activity (molecular function, GO:0004318)
- pigK: enables, ISS

fatty-acyl-CoA synthase activity (molecular function, GO:0004321)
- pigJ: enables, ISS
- pigK: enables, ISS
